GOBP_CELL_CYCLE_PROCESS
Homo sapiens, MSigDB 2026.2.Hs, GO biological process

cell cycle process

Exact source: GO:0022402

Members (1287):
AAAS, ABCB1, ABRAXAS1, ABRAXAS2, ACTB, ACTL6A, ACTL6B, ACVR1, ACVR1B, ADAM17, ADAMTS1, AFG2B, AHCTF1, AICDA, AIF1, AKAP8, AKAP8L, AKT1, ALKBH4, ALMS1, AMBRA1, ANAPC1, ANAPC11, ANAPC15, ANAPC2,
ANAPC4, ANAPC5, ANAPC7, ANK3, ANKFN1, ANKK1, ANKLE1, ANKLE2, ANKRD17, ANKRD31, ANKRD53, ANLN, ANXA11, APBB1, APBB2, APC, APPL1, APPL2, ARF1, ARF6, ARHGEF10, ARHGEF2, ARID1A, ARID1B, ARID2,
ARL2, ARL3, ARL8A, ARL8B, ARPP19, ASPM, ASZ1, ATAD5, ATF2, ATF5, ATM, ATP2B4, ATR, ATRIP, ATRX, ATXN10, AUNIP, AURKA, AURKB, AURKC, AVEN, AXIN2, BABAM1, BABAM2, BAG6,
BANF1, BARD1, BAZ1B, BBS4, BCAT1, BCCIP, BCL2L1, BCL6, BCL7A, BCL7B, BCL7C, BECN1, BEX4, BIN1, BIN3, BIRC5, BIRC6, BLM, BMP4, BMP7, BOD1, BORA, BRCA1, BRCA2, BRCC3,
BRD4, BRD7, BRDT, BRIP1, BRME1, BROX, BRSK1, BRSK2, BTBD18, BTC, BTRC, BUB1, BUB1B, BUB3, C10orf90, C11orf98, C14orf39, C1orf146, C2CD3, C9orf78, CACNB4, CACUL1, CALM1, CALM2, CALM3,
CAMK2A, CAPN3, CATSPERZ, CAV2, CCAR2, CCDC102B, CCDC15, CCDC57, CCDC61, CCDC66, CCDC69, CCDC8, CCDC86, CCL2, CCNA1, CCNA2, CCNB1, CCNB1IP1, CCNB2, CCNB3, CCNC, CCND1, CCND2, CCND3, CCNE1,
CCNE2, CCNF, CCNG1, CCNG2, CCNH, CCNI, CCNI2, CCNJ, CCNJL, CCNL1, CCNL2, CCNO, CCNP, CCNQ, CCNY, CCP110, CCSAP, CD28, CDC14A, CDC14B, CDC14C, CDC16, CDC20, CDC23, CDC25A,
CDC25B, CDC25C, CDC27, CDC34, CDC42, CDC45, CDC5L, CDC6, CDC7, CDC73, CDCA2, CDCA5, CDCA8, CDK1, CDK10, CDK11A, CDK11B, CDK14, CDK2, CDK2AP2, CDK3, CDK4, CDK5, CDK5RAP2, CDK5RAP3,
CDK6, CDK7, CDKL5, CDKN1A, CDKN1B, CDKN1C, CDKN2A, CDKN2B, CDKN2C, CDKN2D, CDKN3, CDT1, CECR2, CENATAC, CENPA, CENPC, CENPE, CENPF, CENPH, CENPI, CENPK, CENPL, CENPM, CENPN, CENPO,
CENPP, CENPQ, CENPS, CENPT, CENPU, CENPV, CENPW, CENPX, CEP120, CEP126, CEP131, CEP135, CEP152, CEP192, CEP250, CEP295, CEP295NL, CEP44, CEP55, CEP57, CEP57L1, CEP63, CEP68, CEP72, CEP76,
CEP85, CEP97, CETN1, CETN2, CETN3, CFAP100, CFL1, CHAMP1, CHD3, CHEK1, CHEK2, CHFR, CHMP1A, CHMP1B, CHMP2A, CHMP2B, CHMP3, CHMP4A, CHMP4B, CHMP4BP1, CHMP4C, CHMP5, CHMP6, CHMP7, CHORDC1,
CHTF8, CIAO2B, CIT, CKAP2, CKAP5, CKS1B, CKS2, CLASP1, CLASP2, CLOCK, CLSPN, CLTA, CLTB, CLTC, CNTD1, CNTLN, CNTROB, CPAP, CPSF3, CRLF3, CROCC, CRY1, CSAG1, CSNK1D, CSNK2A1,
CSNK2A2, CSPP1, CTCF, CTDNEP1, CTDP1, CTNNB1, CUL1, CUL2, CUL3, CUL4A, CUL4B, CUL5, CUL7, CUL9, CXCR5, CYP1A1, CYP26B1, CYP27B1, DAB2IP, DACH1, DACT1, DAPK3, DBF4, DBF4B, DCAF11,
DCAF13, DCDC1, DCTN1, DCTN2, DCTN3, DCTN6, DCUN1D3, DDB1, DDR2, DDRGK1, DDX11, DDX11L8, DDX12P, DDX3X, DDX4, DEUP1, DGKZ, DIS3L2, DLG1, DLGAP5, DMC1, DMRT1, DNA2, DNM2, DNMT3L,
DONSON, DOT1L, DPF1, DPF2, DPF3, DRD2, DRD3, DRG1, DSCC1, DSN1, DTL, DTX3L, DUSP1, DUX4, DYNC1H1, DYNC1I1, DYNC1I2, DYNC1LI1, DYNLL1, DYNLL2, DYNLRB1, DYNLRB2, DYNLT1, DYNLT3, DYRK3,
E2F1, E2F3, E2F7, E2F8, E4F1, ECRG4, ECT2, EDN1, EDN3, EDNRA, EFHC1, EGF, EGFR, EIF2AK4, EIF4E, EIF4EBP1, EIF4G1, EME1, EME2, EML1, EML3, EML4, ENKD1, ENSA, ENSG00000266560,
ENTR1, EPGN, EPS8, ERCC2, ERCC3, ERCC4, ERCC6, EREG, ESCO1, ESCO2, ESPL1, ETAA1, EXOC1, EXOC2, EXOC3, EXOC4, EXOC5, EXOC6, EXOC6B, EXOC7, EXOC8, EZH2, EZR, FAM107A, FAM110A,
FANCD2, FANCM, FBXL13, FBXL15, FBXL7, FBXO31, FBXO4, FBXO43, FBXO47, FBXO5, FBXO6, FBXW2, FBXW5, FBXW7, FEM1B, FEN1, FGF10, FHL1, FIGNL1, FIRRM, FLNA, FMN2, FOXJ2, FOXJ3, FOXM1,
FOXN3, FOXO4, FSD1, FZR1, GATA6, GEM, GEN1, GFI1B, GINS1, GIPC1, GIT1, GJA1, GLI1, GMNN, GNAI1, GNB1L, GOLGA2, GPER1, GPNMB, GPR132, GPR15LG, GPSM1, GPSM2, GSK3B, GSPT1,
GTF2B, GTPBP4, H2AX, H3-3A, H3-3B, H3-5, H3-7, H3Y1, H3Y2, HASPIN, HAUS1, HAUS2, HAUS3, HAUS4, HAUS5, HAUS6, HAUS7, HAUS8, HDAC3, HDAC8, HECW2, HEPACAM2, HEXIM2, HFM1, HINFP,
HJURP, HLA-G, HMGA2, HNRNPU, HORMAD1, HORMAD2, HSF2BP, HSF5, HSPA1A, HSPA1B, HSPA2, HTT, HUS1, HUS1B, ID2, IER3, IER3IP1, IFFO1, IGF1, IGF2, IHO1, IK, IL1A, IL1B, ILK,
INCENP, ING2, ING4, INHBA, INIP, INO80, INPPL1, INS, INSC, INSM1, INSM2, INSR, INTS13, INTS3, INTS7, IQGAP1, IQGAP2, IQGAP3, IST1, ITGB1, ITGB1BP2, ITGB3BP, JADE1, JTB, KANK2,
KANSL1, KANSL3, KASH5, KAT2A, KAT2B, KAT5, KATNAL2, KATNB1, KCNA5, KCNH5, KCTD19, KDM8, KHDC3L, KHDRBS1, KIAA0753, KIAA1614, KIF11, KIF13A, KIF14, KIF15, KIF18A, KIF18B, KIF20A, KIF20B, KIF22,
KIF23, KIF25, KIF2A, KIF2B, KIF2C, KIF3A, KIF3B, KIF4A, KIF4B, KIFC1, KIZ, KLF11, KLF4, KLHDC3, KLHDC8B, KLHL13, KLHL18, KLHL21, KLHL22, KLHL9, KMT2E, KMT5A, KNL1, KNSTRN, KNTC1,
KPNB1, L3MBTL1, LATS1, LATS2, LCMT1, LEF1, LIG1, LIMK2, LLGL1, LLGL2, LMNA, LPIN1, LRP5, LSM10, LSM11, LSM14A, LSM14B, LUZP1, LYN, LZTS2, M1AP, MACROH2A1, MAD1L1, MAD2L1, MAD2L1BP,
MAD2L2, MAEL, MAGEA5P, MAJIN, MAP10, MAP1S, MAP3K11, MAP3K20, MAP4, MAP9, MAPK15, MAPRE1, MAPRE2, MAPRE3, MARF1, MARK3, MARK4, MASTL, MAU2, MBLAC1, MBTPS1, MCM2, MCM3, MCM4, MCM6,
MCMBP, MDC1, MEI1, MEI4, MEIKIN, MEIOB, MEIOC, MEIOSIN, MELK, MIIP, MIR10A, MIR133A1, MIR133B, MIR137, MIR15A, MIR15B, MIR16-1, MIR193A, MIR195, MIR199A1, MIR19B1, MIR208A, MIR21, MIR214, MIR221,
MIR222, MIR26A1, MIR29A, MIR29B1, MIR29C, MIR30C2, MIR362, MIR372, MIR424, MIR451A, MIR495, MIR503, MIR515-1, MIR519D, MIR520A, MIR520H, MIR638, MIR873, MIR892B, MIS12, MISP, MITD1, MKI67, MLF1, MLH1,
MLH3, MME, MN1, MNAT1, MND1, MOS, MOV10L1, MRE11, MRGPRX2, MRNIP, MSH4, MSH5, MSH6, MTBP, MTCL1, MTCL2, MTMR3, MTMR4, MUC1, MUS81, MYBBP1A, MYBL1, MYC, MYH10, MYH14,
MYH9, MYO16, MYO19, MZT1, NAA10, NAA50, NAA60, NABP1, NABP2, NAE1, NANOGP8, NANOS2, NAT10, NAT9, NBN, NCAPD2, NCAPD3, NCAPG, NCAPG2, NCAPH, NCAPH2, NCOR1, NDC80, NDE1, NDEL1,
NEK1, NEK10, NEK11, NEK2, NEK6, NEK7, NES, NIN, NIPBL, NLRP2, NLRP5, NLRP7, NME6, NOP53, NOX5, NPAT, NPM1, NPM2, NPPC, NPR2, NSFL1C, NSL1, NSMCE2, NTMT1, NUDC,
NUDT16, NUF2, NUGGC, NUMA1, NUP62, NUSAP1, OBSL1, ODF2, OOEP, OPN1LW, OPN1MW, OR1A2, OR2A4, ORC4, OSGIN1, P3H4, PABIR1, PADI6, PAF1, PAFAH1B1, PAGR1, PARD6A, PARD6B, PARD6G, PARP3,
PARP9, PAXIP1, PBRM1, PCLAF, PCM1, PCNA, PCNT, PDCD6IP, PDE4DIP, PDGFB, PDGFRB, PDIK1L, PDS5A, PDS5B, PDXP, PHB2, PHF10, PHF13, PHF8, PHIP, PHOX2B, PIAS1, PIBF1, PIK3C3, PIK3R4,
PIM1, PIM2, PIN1, PINX1, PKD1, PKD2, PKHD1, PKMYT1, PKN2, PKP3, PKP4, PLA2R1, PLCB1, PLCG2, PLEC, PLK1, PLK2, PLK3, PLK4, PLK5, PLSCR1, PMF1, PMS2, POC1B, POC5,
POGZ, POLA1, POLE, PPME1, PPP1CC, PPP1R10, PPP1R12A, PPP1R35, PPP1R7, PPP1R9B, PPP2CA, PPP2R1A, PPP2R1B, PPP2R2A, PPP2R2D, PPP2R5C, PPP2R5D, PPP6C, PRAP1, PRC1, PRDM9, PRICKLE1, PRKCA, PRKCB, PRKCE,
PRKDC, PRMT2, PRMT5, PRMT6, PRP4K, PRPF19, PSMA1, PSMA2, PSMA3, PSMA4, PSMA5, PSMA6, PSMA7, PSMA8, PSMB1, PSMB2, PSMB3, PSMB4, PSMB5, PSMB6, PSMB7, PSMC3IP, PSME1, PSME2, PSME3,
PSRC1, PTEN, PTENP1-AS, PTPA, PTPN6, PTPRC, PTTG1, PTTG2, PTTG3P, PUM1, PUM2, RAB11A, RAB11FIP3, RAB11FIP4, RAB24, RAB35, RAB6C, RACGAP1, RAD1, RAD17, RAD18, RAD21, RAD21L1, RAD50, RAD51,
RAD51AP1, RAD51B, RAD51C, RAD51D, RAD54B, RAD54L, RAD9A, RAD9B, RAE1, RAN, RANGRF, RASA1, RASSF1, RB1, RBBP8, RBL1, RBL2, RBM14, RBM46, RBX1, RCC1, RCC2, RDX, REC114, REC8,
RECQL5, REDIC1, REEP3, REEP4, RFC2, RFC3, RFC4, RFC5, RFPL1, RFWD3, RGCC, RGS14, RHNO1, RHOA, RHOB, RHOC, RINT1, RIOK2, RIOK3, RIPOR2, RMDN1, RMI1, RMI2, RNF212, RNF212B,
RNF4, ROCK1, ROCK2, ROMO1, ROPN1B, RPA2, RPA4, RPL10L, RPL23, RPRD1B, RPS27L, RPS3, RPS6KB1, RPTOR, RRM1, RRM2, RRM2B, RRP8, RRS1, RTEL1, RTKN, RTTN, RXFP3, SAC3D1, SACK1D,
SAPCD2, SASS6, SAXO6, SBDS, SDCCAG8, SDE2, SEH1L, SENP6, SEPTIN1, SEPTIN10, SEPTIN11, SEPTIN12, SEPTIN14, SEPTIN2, SEPTIN3, SEPTIN4, SEPTIN5, SEPTIN6, SEPTIN7, SEPTIN8, SEPTIN9, SERPINE1, SETD2, SETDB2, SETMAR,
SFR1, SFRP1, SGO1, SGO2, SH3GLB1, SHCBP1L, SHOC1, SIRT1, SIRT2, SIRT7, SIX3, SKA1, SKA2, SKA3, SKP1, SKP2, SLC16A1, SLC25A31, SLC2A8, SLC39A5, SLF1, SLF2, SLFN11, SLX4, SMARCA2,
SMARCA4, SMARCA5, SMARCAD1, SMARCB1, SMARCC1, SMARCC2, SMARCD1, SMARCD2, SMARCD3, SMARCE1, SMC1A, SMC1B, SMC2, SMC3, SMC4, SMC5, SMC6, SND1, SNX18, SNX33, SNX9, SON, SOX15, SOX2, SOX9,
SPAG5, SPART, SPAST, SPATA22, SPC24, SPC25, SPDL1, SPDYA, SPICE1, SPIDR, SPIRE1, SPIRE2, SPO11, SPTBN1, SRPK1, SSTR5, SSX2IP, STAG1, STAG2, STAG3, STAMBP, STARD9, STIL, STK11, STK35,
STK38, STMN1, STOX1, STRA8, STRADA, STXBP4, SUN1, SUN2, SUSD2, SVIL, SWI5, SYCE1, SYCE1L, SYCE2, SYCE3, SYCP1, SYCP2, SYCP3, TACC1, TACC2, TACC3, TAF1, TAF1L, TAF2, TAOK1,
TAOK2, TAOK3, TAS1R2, TAS2R13, TBCE, TBX2, TBX20, TCF3, TCIM, TDRD12, TDRD9, TDRKH, TELO2, TENT4A, TERB1, TERB2, TERF1, TERF2, TERT, TESMIN, TEX11, TEX12, TEX14, TEX15, TEX19,
TFAP4, TFDP1, TFDP3, TGFA, TGFB1, TICRR, TIMELESS, TIPIN, TIPRL, TK1, TLE6, TLK1, TLK2, TM4SF5, TMEM14B, TMEM67, TMSB4X, TNF, TNKS, TOM1L1, TOM1L2, TOP1, TOP2A, TOP2B, TOP3A,
TOP6BL, TOPBP1, TP53, TP53BP1, TP63, TPD52L1, TPPP, TPR, TPX2, TRAPPC12, TRIAP1, TRIM36, TRIM37, TRIM39, TRIM71, TRIM75, TRIP13, TRIR, TSNAX, TTC19, TTI1, TTI2, TTK, TTL, TTN,
TUBA1A, TUBB8, TUBE1, TUBG1, TUBG2, TUBGCP2, TUBGCP3, TUBGCP4, TUBGCP5, TUBGCP6, TXLNG, UBD, UBE2A, UBE2C, UBE2E2, UBE2I, UBE2L3, UBE2S, UBR2, UBXN2B, UFL1, UHRF1, UIMC1, UNC119, UPF1,
USH1C, USP16, USP17L2, USP19, USP22, USP26, USP28, USP29, USP33, USP37, USP44, USP50, USP51, USP8, UVRAG, UXT, VCP, VPS4A, VPS4B, VRK1, WAC, WAPL, WASHC5, WDR6, WDR62,
WDR76, WDR90, WEE1, WEE2, WIZ, WNK1, WNT16, WRAP73, WRN, XPC, XRCC2, XRCC3, XRCC4, YTHDC2, YTHDF2, ZBED3, ZBTB17, ZC3H12D, ZCWPW1, ZFP36L1, ZFP36L2, ZFYVE19, ZFYVE26, ZNF16, ZNF207,
ZNF324, ZNF365, ZNF503, ZNF541, ZNF655, ZNF830, ZPR1, ZSCAN21, ZSWIM7, ZW10, ZWILCH, ZWINT
